Organism: Homo sapiens
Source: Rat Genome Database disease ontology annotations
Evidence codes: EXP inferred from experiment; IAGP association of genotype and phenotype; IEP expression pattern

Genes annotated directly (27):
- ALB (albumin): IEP PMID:975003
- ENO2 (enolase 2): IEP PMID:17345775
- MEN1 (menin 1): IAGP PMID:16465412
- MGMT (O-6-methylguanine-DNA methyltransferase): IAGP PMID:12584572
- MIR10A (microRNA 10a): EXP from CTD PMID:25105010
- MIR127 (microRNA 127): EXP from CTD PMID:25105010
- MIR136 (microRNA 136): EXP from CTD PMID:25105010
- MIR146A (microRNA 146a): EXP from CTD PMID:25105010
- MIR154 (microRNA 154): EXP from CTD PMID:25105010
- MIR155 (microRNA 155): EXP from CTD PMID:25105010
- MIR193A (microRNA 193a): EXP from CTD PMID:25105010
- MIR222 (microRNA 222): EXP from CTD PMID:25105010
- MIR224 (microRNA 224): EXP from CTD PMID:25105010
- MIR302D (microRNA 302d): EXP from CTD PMID:25105010
- MIR30A (microRNA 30a): EXP from CTD PMID:25105010
- MIR34B (microRNA 34b): EXP from CTD PMID:25105010
- MIR34C (microRNA 34c): EXP from CTD PMID:25105010
- MIR369 (microRNA 369): EXP from CTD PMID:25105010
- MIR370 (microRNA 370): EXP from CTD PMID:25105010
- MIR409 (microRNA 409): EXP from CTD PMID:25105010
- MIR410 (microRNA 410): EXP from CTD PMID:25105010
- MIR432 (microRNA 432): EXP from CTD PMID:25105010
- MIR487B (microRNA 487b): EXP from CTD PMID:25105010
- MIR494 (microRNA 494): EXP from CTD PMID:25105010
- MIR511 (microRNA 511): EXP from CTD PMID:25105010
- MIR938 (microRNA 938): EXP from CTD PMID:25105010
- REG1A (regenerating family member 1 alpha): IAGP PMID:10348814

Further genes annotated to more specific terms (5):
NAP1L1 COL4A3 ATRX PTPRB CREB5

Disease: Carcinoid Tumor
A usually small, slow-growing neoplasm composed of islands of rounded, oxyphilic, or spindle-shaped cells of medium size, with moderately small vesicular nuclei, and covered by intact mucosa with a yellow cut surface. The tumor can occur anywhere in the gastrointestinal tract (and in the lungs and other sites); approximately 90% arise in the appendix. It is now established that these tumors are of neuroendocrine origin and derive from a primitive stem cell. (From Stedman, 25th ed & Holland et al., Cancer Medicine, 3d ed, p1182)
Identifier: DOID:9007787
Synonyms: Argentaffinoma; argentaffinomas; Carcinoid; Carcinoids; Carcinoid Tumors; Goblet Cell Carcinoid
Parent terms: is a neuroendocrine tumor; is a adenocarcinoma
Child terms with annotated genes: Intestinal Carcinoid Tumors (1); Lung Carcinoid Tumors (4)
